Organism: Mus musculus
Source: SMPDB, Enrichment Map gene sets
Note: members projected from human orthologs

Genes (1):
Ace

Pathway: Enalapril Metabolism Pathway
Identifier: SMP0000593
